mRNA (2'-O-methyladenosine-N6-)-methyltransferase activity
Mus musculus, Gene Ontology annotations

Catalysis of the reaction: S-adenosyl-L-methionine + m(7)G(5')pppAm = S-adenosyl-L-homocysteine + m(7)G(5')pppm(6)Am.

Identifier: GO:0016422
Parent terms: is a mRNA methyltransferase activity
Aspect: molecular function
Evidence codes: IEA electronic annotation; IMP mutant phenotype; ISO sequence orthology; ISS sequence or structural similarity; NAS non-traceable author statement

Genes annotated directly (1):
- Pcif1 (phosphorylated CTD interacting factor 1): enables, IMP PMID:30487554; IEA; ISS; ISO

Complexes and other annotated entities (1):
- WMM N6-adenosine-methyltransferase complex: enables, NAS PMID:29507755
